oocyte of primordial follicle
Mus musculus, Alliance of Genome Resources curated wild-type expression

Identifier: EMAPA:30757
Parent terms: is a primary oocyte; part of ovary primordial follicle
Aspect: anatomical structure

Genes expressed here (30):
- Bcas2 (BCAS2 pre-mRNA processing factor): (TS28, immunohistochemistry) PMID:41680151
- Bnc1 (basonuclin zinc finger protein 1): (TS27, immunohistochemistry) PMID:26923665
- Cyp51 (cytochrome P450, family 51): (TS28, immunohistochemistry) PMID:18937335
- Ddx4 (DEAD box helicase 4): (TS28, immunohistochemistry) PMID:28818995; (TS28, immunohistochemistry) PMID:26923665
- Espl1 (extra spindle pole bodies 1, separase): (TS27, RNA in situ)
- Foxh1 (forkhead box H1): (TS27, immunohistochemistry) PMID:27432806; (TS28, immunohistochemistry) PMID:27432806
- H1f8 (H1.8 linker histone): (TS28, RNA in situ) PMID:18184919
- Hnrnpm (heterogeneous nuclear ribonucleoprotein M): (TS28, immunohistochemistry) PMID:41680151
- Kit (Kit proto-oncogene receptor tyrosine kinase): (TS27, RNA in situ)
- Kpna1 (karyopherin subunit alpha 1): (TS28, immunohistochemistry) PMID:26399853
- Kpna2 (karyopherin subunit alpha 2): (TS28, immunohistochemistry) PMID:26399853
- Kpna6 (karyopherin subunit alpha 6): (TS28, immunohistochemistry) PMID:26399853
- Lbx2 (ladybird homeobox 2): (TS27, RNA in situ) PMID:20820887; (TS28, RNA in situ) PMID:20820887
- Lhx8 (LIM homeobox protein 8): (TS28, immunohistochemistry) PMID:21079677
- Mageb4 (MAGE family member B4): (TS28, immunohistochemistry) PMID:10706124
- Nlrp9b (NLR family, pyrin domain containing 9B): (TS28, immunohistochemistry) PMID:32399794
- Nr5a2 (nuclear receptor subfamily 5, group A, member 2): (TS27, RNA in situ) PMID:16003771
- Pard6a (par-6 family cell polarity regulator alpha): (TS28, immunohistochemistry) PMID:19809506; (TS27, immunohistochemistry) PMID:19809506
- Rac1 (Rac family small GTPase 1): (TS27, immunohistochemistry) PMID:27050391
- Ric8a (RIC8 guanine nucleotide exchange factor A): (TS28, immunohistochemistry) PMID:26062014
- Rif1 (replication timing regulatory factor 1): (TS28, immunohistochemistry) PMID:15042697
- Smchd1 (SMC hinge domain containing 1): (TS28, immunohistochemistry) PMID:33186096
- Spag1 (sperm associated antigen 1): (TS28, immunohistochemistry) PMID:27053660
- Stat3 (signal transducer and activator of transcription 3): (TS28, immunohistochemistry) PMID:15749075
- Sycp2l (synaptonemal complex protein 2-like): (TS28, immunohistochemistry) PMID:26362258
- Sycp3 (synaptonemal complex protein 3): (TS27, immunohistochemistry) PMID:26923665
- Tbp (TATA box binding protein): (TS28, immunohistochemistry) PMID:17641088
- Tbpl2 (TATA box binding protein like 2): (TS28, immunohistochemistry) PMID:17641088
- Usp16 (ubiquitin specific peptidase 16): (TS28, immunohistochemistry) PMID:35640597
- Yap1 (yes-associated protein 1): (TS27, immunohistochemistry) PMID:26985001; (TS28, immunohistochemistry) PMID:26985001
